Gene list: MP_ABNORMAL_CIRCULATING_ARGININE_LEVEL
Species: Mus musculus
Database: MSigDB 2026.2.Mm, Mammalian Phenotype Ontology
Description: aberrant concentration in the blood of arginine, an alpha-amino acid that is glycine in which the alpha- is substituted by a 3-guanidinopropyl group
Exact source: MP:0030660

Members (8):
Arg1, Arg2, Asl, Ass1, Bcs1l, Hnf1a, Oat, Otc
